# Hematopoietic origin cell, Skin

Organism: Homo sapiens
Source: CellMarker 2.0
Tissue: Skin
Condition: normal

Marker genes (1):
- PTPRC (protein tyrosine phosphatase receptor type C): reported as CD45; experiment (PMID 30684548)

Papers: IL-17 and IL-22 Promote Keratinocyte Stemness in the Germinative Compartment in Psoriasis. The Journal of investigative dermatology 2019 (PMID 30684548)
